Organism: Homo sapiens
Source: ChEA3 tissue library, brain
Content: genes co-expressed with the factor in samples of this tissue

Co-expressed genes (300):
OR10G6 SPRR4 NUP58P1 AC064853.3 SPATA31E2P USP9YP25 KRTAP6-3 RP11-375N9.2 RP11-482L11.1 TRAV1-2 RAD51 PPP1R1C NOS3 RBM22P3 KRT18P29 ANAPC4 FAM217A PPIAP3 ST13P11 LMO7DN CTD-2571E19.3 CLN8 SEC24B TUBBP8 GPR137C
EEF1A1P3 PLIN2 RP5-1009N12.1 HEATR6 SNRNP40 RP11-159H10.4 STPG4 KRR1P1 CLNK TMEM41B SDHAP3 ARL17B CDY18P AKR7L RP11-139K1.2 QRSL1P2 BRAFP1 PARD3 TMEM116 CRYBG1 STXBP4 IDE USP1 NUMB ESF1
SUDS3 TMEM209 ZNF286A PNLIPP1 POLR2J2 LRRC1 RP11-362F19.2 TCF23 SHPRH COPS6 TMEM236 KIAA0586 DNTTIP2 UGT1A7 RP11-737G21.1 KIF25 C18orf54 SSX2B N4BP2 RP11-286N22.8 CHEK2 DNASE1L3 ULK4P1 USHBP1 SYCP1
CTD-2200P10.1 GCSAML FANCD2 EPPIN-WFDC6 SNX6 RANBP17 KRT128P UBXN8 TECRL TNFRSF9 DPY19L3 OTUD6A UBFD1P1 TMEM170A ATP6V0D2 CENPN SEC14L6 SLC9A4 RP11-81A1.3 HYAL4 PRORY ORC1 GALR1 ATP6V1G1P3 CTD-2206N4.4
RP11-216P6.2 RP11-357G3.1 NBPF14 FOXN4 PPWD1 ULK4P2 RAD51L3-RFFL RP11-357G3.2 SLC26A8 CCAR1 EIF2S1 CTPS1 FOXM1 USP6NL A2ML1 PARPBP PCDHB11 LDHAL6CP LARP4 IKZF3 LRR1 CCDC66 PAXBP1 EIF4E TYW1B
IARS2P1 ZYG11A RP5-925F19.1 CHP1 ATAD5 DFFA RP1L1 RBMX INO80C HMGB1 NIBAN3 EIF3FP3 SFXN2 HAUS5 TMPRSS13 APOA2 FERP1 GDF5-AS1 PLCE1 RP11-820K3.3 TXK MRPL22 SKIDA1 WNT9B ARHGAP15
NXNL2 GPATCH2L SLC30A7 TGIF2 PDE6A HELB THAP5 NPAP1P3 MROH3P CNEP1R1 DELEC1 RRP15 KLHL28 ZC3H15 MDM4 NPFFR1 RP11-343B22.2 ZNF480 PRPF40A WASHC3 G6PC1 EFCAB3 CSNK1A1 CUL4A RDH13
RPL18AP15 RAD9B ESCO2 KLRD1 HERC2P8 SLC14A2 MRPL42 FANCF RP4-635E18.9 HERC2P5 DNAJB7 SRGAP2C HSPA8P14 CCDC90B WEE1 AC109486.1 CEP152 OR5D18 TMPRSS2 FGD2 H4C16 HEATR4 CNN2P12 ANP32E CREB5
KIR3DX1 OR14K1 USP3 ZNF714 ARSK MSL2 CSRP2 CLLU1 AC073333.1 MUC15 RDH16 SACK1F RP11-460G11.2 MTND1P17 SLC35F1 NEMP2 APOH MR1 CFAP299 NUP107 LSM12 AC022182.2 CTAGE9 RP5-1119A7.11 STYXL1
CTCFL TOR1AIP2 XKR5 SNRPGP10 TRIM60 SH2D3A GDNF GLYATL1B CTD-2554C21.2 ACOXL TFF2 MPV17L REXO1L1P MAGEA10 RP11-484L7.2 LRRC57 DCLRE1C CLEC4E CABS1 ZNF562 MRPS17 ADAM10 FEM1A TXNL4B NBPF10
CYSLTR1 RP13-130D24.1 RP11-19G24.1 PCDHGA8 DENND2C PMM2 RP11-93M12.1 ITGB8 DRC7 NOP58 MTND1P29 TSPAN10 PFAS CD209 RPL9P32 METTL16 FRG1 TMEM182 ACSM2A MTPAP ZC3H12D PCNAP3 RP11-568K15.1 ORC6 AC097463.1
APOF TRBVB AARS2 RPL21P135 ZNF383 TMEM68 OPN5 BAZ1B SRP19 HTN3 ZNF43 AS3MT EXOSC8 ANKRD10 DNAJC16 ING3 L2HGDH DRAM1 AC156455.2 KIAA1958 SPATA17 FBXO24 AC254788.1 CRPPA LAIR1

Transcription factor: ZNF790 (zinc finger protein 790)
